GO term: RNA-directed RNA polymerase activity
Species: Macaca mulatta
Database: Gene Ontology annotations
Description: Catalysis of the reaction: nucleoside triphosphate + RNA(n) = diphosphate + RNA(n+1); uses an RNA template, i.e. the catalysis of RNA-template-directed extension of the 3'-end of an RNA strand by one nucleotide at a time.
Identifier: GO:0003968
Synonyms: RdRP activity; RNA nucleotidyltransferase (RNA-directed) activity; RNA-dependent RNA polymerase activity; RNA-dependent RNA replicase activity; RNA-directed 5'-3' RNA polymerase activity
Parent terms: is a 5'-3' RNA polymerase activity
Aspect: molecular function
Evidence codes: IEA electronic annotation

Genes annotated directly (3):
- POLR2B (RNA polymerase II subunit B): enables, IEA
- POLR2A (RNA polymerase II subunit A): enables, IEA
- TERT (telomerase reverse transcriptase): enables, IEA
